# PMC9643577-Table3.XLSX-Up-female-Gene Symbol

Organism: Homo sapiens
Source: Enrichr library Rummagene signatures
Set type: gene sets mined from supplementary tables of open-access papers
Resource: https://rummagene.com/

Labelled up (1307):
PGLYRP3, PLEKHA8, DHX57, INHBE, LCE3B, FOXA3, MAJIN, GP6, PRLHR, CPTP, ARHGEF10, RPL24, WFDC10B, CCL23, SPRR2E, PCDH1, KRTAP9-9, SLC7A4, CREG2, HSF5, KRT16, OR8U1, CDR2L, SLC22A13, H2AC4,
KNDC1, ZKSCAN2, IFNA21, MS4A6A, DEFB119, AOC1, CT47A2, CEACAM7, ARFGEF3, SDC4, CALHM1, OASL, STPG2, GJB4, HOXC4, PCMTD1, CTAGE6, B3GNT3, MYOG, CXCL6, GALNT3, AAK1, KIR2DL4, TANC2, CFAP73,
PLEKHA8P1, CLDN17, UGT1A9, NMU, CDC14B, TAS2R4, INHBC, SLC45A2, GABRB2, LFNG, MFSD2A, SURF4, SELENOV, NAF1, CCDC179, JAKMIP3, PTCH1, KIR2DL5B, POU3F1, FAM47DP, TAS2R33, GPALPP1, ACOT11, SHOX2, ZSWIM8,
IGLON5, TAS2R43, MPZL2, SF1, GJB3, KRTAP12-3, REXO1, PDXK, PFKFB3, KRTAP1-1, FIBCD1, TBX1, S100A16, KLHL23, HIF3A, NECAP1, NKAIN4, HS6ST2, RREB1, ALOX12, FGF6, LIPH, TRIM64B, RALBP1, NDUFAF5,
POM121C, OR7A10, SERPIND1, RNF125, KSR2, LRP8, ACSF3, ITIH6, SACK1B, FAM47B, RASGRP4, TFDP1, CGB1, ERG28, MID1, SIX3, PTPRH, NODAL, CCDC62, WFDC10A, KCNV2, ASAP2, RGS8, RAB3B, PITX1,
NEUROD6, NPR3, FAM3D, TRIM49C, IFNL1, DNAH2, PHLDA2, ZNF483, P2RX3, BMP3, CT45A6, BCL10, BCAS1, TCF7L2, SRP19, CGB5, HOXD4, CT47B1, CALHM3, WFIKKN2, ANP32A, COL27A1, PLEKHS1, TPM1, OR10A5,
KIR2DL2, CACNG6, DCLK3, SERPINB5, FOXP3, TYR, OR7G3, TRIM15, CT45A1, OR4N4, MUCL3, EPPK1, RXFP3, CELSR2, SPACA4, CTAGE8, DCAKD, CKMT1A, NR2E3, ZNG1B, MRGPRX2, PLA2G2D, MYH15, UBXN10, CSH2,
SERPINA7, ELOB, ESR1, DSC3, CAPN8, HS3ST1, DLGAP2, CT45A10, TMEM252, POM121, TRIM49, HAS3, SH3RF2, SMURF1, GDNF, FBXW10, HMGA2, KRTAP9-4, ANXA2, HAP1, RS1, VILL, TRPM3, HCAR1, MON1B,
GOT2, ZBTB12, AHNAK2, TAFA1, TERB1, ROS1, GIPC3, IL21, DRD5, FAM24B, F2, DEFB123, USP46, CTSE, MCU, VSIG2, ZNG1A, ST8SIA2, SSX9P, TUBB4A, CSHL1, FOXQ1, GK5, CRACD, ALOXE3,
TIGD4, CA6, MUC6, OR6N1, PSG8, CYP26B1, H2AC21, UGT1A6, CSRP3, HBS1L, CKMT1B, SPIRE2, PLXNA4, CDC14C, TRUB1, PCP4L1, PSG6, GABRR2, TSSK6, LRRN1, HNF4A, EPHA6, FAM24A, MEGF10, TRIM51,
KRTAP1-5, AQP6, UTP25, BTN2A3P, SRMS, TCF23, OR5H2, B4GALNT3, TMEM89, CLN5, CT47A8, GALNT5, PCGF3, ZNG1E, CHMP5, CAPN13, CDC42BPA, RHCE, SLC22A10, CXCL17, SSX5, LY6K, ZNF107, KIR3DP1, AMELX,
LRTOMT, ZNG1C, PSG3, KCNE1, NKX3-1, SPAM1, SPDEF, CRCT1, KIR3DL2, FBXO27, FAM25A, EPS8L1, KIR3DL3, TSHB, CHTOP, USP30, LGR5, LMX1A, PSG9, PCDH17, SOX15, TPH1, CTAGE4, SEC14L3, SULT4A1,
EFNA1, LGALS12, STRIP2, CHAT, LYZL6, RAB6B, LTBP3, PGK2, TINAG, TNFRSF21, BTN2A1, ATG9B, ULBP2, BTN2A2, KRTAP4-11, OBP2A, KIR2DL5A, MUC17, HHIP, KIR2DS5, CT47A9, CGB8, MTCL1, JPT1, NCBP2,
LMOD3, AGBL1, UGT1A10, SLC1A7, CT45A3, DPPA3, CYP3A5, PPEF1, MBOAT2, DUOXA1, LRRC31, TOGARAM2, TRNP1, NYAP2, MS4A6E, ANXA8L1, RIMS2, ARL10, KIR2DS4, RUVBL1, CYP2C9, SMC5, MIA, SEC14L4, TRIM31,
MRGPRX3, UPK2, SPRR2A, GPR15, IFNL2, PARP4, BPNT1, CFAP65, NPSR1, NCBP2L, ULBP1, MINDY1, SLC6A4, FGFR1, IFI27L1, OTOP2, ITGB6, SLC6A6, KISS1, ADAM28, ABCB11, SYNJ2, TAS2R45, FGFR2, SDR9C7,
STARD9, GABRB1, TLE6, LY6G5C, ZC3H10, DLX6, MPHOSPH6, RTP1, MRAP2, TRAF7, CSH1, KLRG2, SPATA32, SOX1, CYP4B1, LDLRAD1, KAZN, CYP19A1, SLC7A13, TRIM43B, FSCN3, OR2C1, LIG4, H2AC25, RASSF7,
CNOT4, CDK5R1, TEX36, ADAMTSL5, NTN5, PLD3, OBP2B, KNL1, DHX34, SLC41A1, CENPL, IGDCC4, S100A5, MAGEA9B, OLIG2, SCN8A, KCTD13, WNK3, ENPP6, SLC47A2, SPPL2C, DRD3, TRIM49B, SLC14A1, TFF2,
MAGEA10, RETNLB, PLEKHA6, USP38, DQX1, SYT8, BNIPL, TFDP3, CSN2, TFCP2L1, HMX1, CYP2D7, CLVS1, LCE3E, H2BC13, CNTNAP4, TGM5, NRG1, EMID1, EZR, ZNF45, FBP2, TRIM59, SSX4, ITGAD,
CKLF, HR, IFNA14, KCTD7, SLITRK1, SSX1, PSG7, ITGA2, MST1R, BCAN, MAGEA6, OPRK1, MAZ, POU2F3, NOL6, CCK, SLC9A3, PKP1, WDR62, CCDC68, CDK18, ZNF729, OR52K2, SERTAD4, LAMB3,
GH1, SULT2A1, RGS9BP, SYTL2, AQP2, FOXD2, ZNF605, ELMO3, CYP2C19, GPR142, RBFOX1, TMPRSS12, USP47, MUC3A, VSIG1, RUNX2, ADGRG4, NACC1, CTAGE9, SLC10A2, CENPF, KRT8, CT47A12, REEP3, NQO1,
HOXB13, PCDHB10, FUT2BP, KRTAP4-7, GNGT1, CYP4A22, HYAL4, SPEF1, RAPGEFL1, VSTM4, SUCNR1, CACUL1, H2BC1, VPS13D, RPN1, LHFPL1, PRDM15, MRPL30, MEGF11, ADAMTS17, RASGEF1C, PYGB, SLC45A3, IFNA16, TTYH2,
KLK6, ARL14, FSCB, BLTP3A, TNC, KCNK1, ADAMTS6, CT47A3, HID1, GPR31, WNT8A, ZIC4, PKP3, MIA2, TTC22, PPM1H, SLC12A1, HOXC5, RPL12, LGALS7, CT47A5, ALKAL1, MRGPRX4, FAM47C, S100A14,
KIFC2, INO80D, OTUD7A, KCNA10, H2AC7, UGT3A2, SPRR2D, RHBDL2, MAGEA3, CES3, MUC5B, ODAD1, LRAT, RSRC2, ABRAXAS2, RBM26, ECT2, SLC9B1, SPRR1A, DGKH, MGLL, PGLYRP4, KCNN4, TSPAN1, FABP7,
SULT1B1, KNG1, DRD1, SZT2, OR5H1, TRIM77, PER3, CACNG2, SEMG2, KRTAP9-3, GABRP, OR4X2, TTBK2, ATXN1L, ADAMTS13, KLHL33, ZC3H12A, ESRRG, RNF215, LPCAT4, SNX31, MAGEA11, KIF18B, OR7D4, OR7A17,
CCL2, TNP2, IL17F, PRND, ADD2, CXCR2, RPL9, KRT25, SAXO1, CDH23, BAIAP2L2, ZNF91, CYP3A43, H2BC26, SLC6A20, SIX4, CSNK2A1, DLX1, ESM1, FAM47A, TIPE1, GJB2, ARR3, TMEM63B, TAS2R46,
ASPHD2, KRTAP9-6, MAGEC2, OPA3, ZSCAN4, AFF3, TTC39A, ZNF280B, KLK1, SACK1E, CT47A6, SLC22A25, DNAAF3, GRM2, TRIM54, MIGA1, GRID2, OR6Y1, GMCL1, IGF2BP2, MAGEB4, SSX7, GAB2, MLLT1, COLGALT2,
PRICKLE4, NXF3, TRIOBP, GNAZ, APBA1, TEX28, SGPP2, DUT, UPK3A, IBA57, SDCBP2, CLYBL, SFTPA1, ZNG1F, MECOM, CTAGE1, JUP, SERPINB11, KCNA1, ACAN, TMPRSS4, GSG1L, PROM2, KRT7, DMBX1,
NPHS2, GKN1, NR1I2, SLC39A4, SHROOM1, CT45A9, LCE3D, SYT5, TBX4, AVPR1B, CYP2D6, DIPK2B, CLDN9, CACNA1A, PGLYRP2, UGT1A8, PRODH, ABHD17C, ENTPD8, SFPQ, PCDHB9, IFNA13, SSX4B, IFNL3, TNS4,
CYP4A11, POLR3A, RABGAP1L, NECTIN4, KRTAP9-7, MUC5AC, PAQR9, CSNK2A3, ABCB5, RHD, NDNF, LGALS7B, IL38, MEN1, GMCL2, MYOZ3, LDHAL6B, DIS3L2, SALL4, ANXA10, SLC4A11, AQP5, SACK1A, YWHAZ, TRPM4,
ATP9A, RAB25, TTC14, KLHL20, PEAR1, PGC, FAM117B, PRKCE, CCR6, OR2B6, STX1A, TWIST1, CALN1, IL31RA, DEFA5, OR4N2, H3C15, PPARG, IFNA1, SLPI, GRIN1, EFCAB12, TMC5, SOX5, SHISA7,
COL25A1, GOT1L1, PAX9, ARHGEF16, SMYD1, PRDM13, GNG13, MROH2B, CEACAM6, CACNA1B, DISP3, ADGRG2, IQCH, HK2, FLYWCH2, TAS2R36, DZIP1L, PTK6, CYP11B1, TFAP4, ERBB3, PRR30, H2AC18, DLX4, ANK1,
BORCS8-MEF2B, DDX19A, SLC6A9, IFNA4, SDR16C5, SSX8P, SPTY2D1, SLC34A1, ST6GALNAC1, ZBTB44, SLC36A1, BCL2L1, OR1C1, ITGB8, GPR3, OR5H15, VANGL1, ITGA11, NKX6-1, CNNM2, ZNF99, MAPK15, STAC, TRIM64C, PAX5,
DLX3, SLC35E4, STK36, KRT13, MSMB, TACR1, PDZRN3, OR3A1, ZNF208, ITGA3, OR5H8, POLD3, GPCPD1, KRTAP12-2, OR2B2, OR2H1, TOMT, CT47A10, KRTAP9-8, LAMA1, MASP1, IMPACT, CTAGE15, SLC2A5, CALB2,
MEF2B, BMP7, PAX4, LAD1, ANKS4B, CBLC, CT45A7, KBTBD12, SCRT1, BPIFB3, AMER3, NRAP, ADRA1B, SLC19A3, PLEK2, MAB21L4, S100A2, TRIM66, UGT3A1, CT45A2, ACSL5, CDKL5, IFNA6, ID1, ARHGAP1,
MUC16, SMIM22, MYORG, KDM4C, ASF1A, PLAAT5, ZG16B, GRIK3, KIR2DS3, MALL, CT45A8, KLHDC4, SMCHD1, B3GNT7, HOXB7, DOK4, AADACL2, KIR3DS1, TAAR9, PPP3R2, HEPACAM, HOXD13, IFNA2, LIM2, TAS2R13,
IRX5, TCP10L, TRIM3, HES1, CCDC57, LRRC4B, FBP1, DACT3, ZBED5, GLYAT, CEND1, CYP17A1, MBD3L1, LIN28A, ADGRF1, ROPN1, CCP110, SLC22A9, IFI27, SGTB, PCDH7, KIR3DL1, CHRNB2, EHHADH, AOC2,
WFDC2, PDZD7, GPR35, HAVCR1, CRB1, CARNMT1, CGB2, COL9A1, LBX1, MAGEA9, LAMC2, VPREB1, ABHD10, GFRA2, POM121B, GSTT4, KLC4, HTR1B, CGB3, OR52K1, EIF5B, H2AC19, CACNG8, TEKT5, RDH8,
TRIM51G, CT47A4, TNRC18, SREK1, FAM131B, PDE6H, DRC4, OR3A3, TEF, DKK4, CREB3L3, DIO1, CT45A5, PRSS33, IL24, SLC26A9, SEMA4G, ANKRD11, SLCO4A1, MSX2, LAMA3, SPRR1B, PLA2G2F, PKLR, TMOD3,
CYP2C18, LCORL, ZCCHC13, OR4N4C, FOXF2, SRC, IFNA5, PANK3, PRSS22, SLC38A7, KIR2DL1, MANEAL, MTMR11, CD177, ETV4, OMG, ZNF467, DCTN1, APOB, TGM7, CEACAM1, BLZF1, CLIC3, AMELY, OR8D2,
AADAC, PANX2, MYRF, LIX1, OR8U9, RTN4RL1, RUNDC1, ETNPPL, PDE11A, TMC7, CFAP100, FAM25G, SLC6A14, RIMBP2, DOK7, TAS2R20, NPC1L1, MAGEB1, SEMG1, MICA, NAV2, KRT33A, TRIM43, CPA5, CLDN19,
LHB, TSLIG3B, SRCIN1, ELOVL6, ASPHD1, CAPN9, CT47A11, IRX6, VPS29, APOF, PCDHGC5, CGN, RGS6, SPAG17, SCN5A, NKAIN2, POLR2A, DNAH6, XRCC2, SULT1E1, MAGEA4, PLA2G10, RCOR1, CYP2S1, ZNF597,
TMEM139, MS4A15, CD2AP, SMG1, ELAVL2, ANKFN1, ZFP30, RGMA, IL1RN, PSCA, H1-2, CLDN23, ERI2, PSG4, MICB, ISCA1, KCNC2, GLRA3, ZNRF4, TMPRSS3, ZBTB34, NLRP14, GABRA2, PTCHD1, HYAL1,
SIPA1L3, SCNN1B, SSX2B, KRTAP9-2, S100A1, SPINK13, HOXD11, NTSR1, TAFA4, TKTL2, ZSWIM1, CTF1, TOM1L2, FA2H, TRPM8, PSG1, SLC23A3, GP1BA, SFTPA2, IFNB1, NKX2-3, IFNA10, ADGRF5, CISH, CRHR2,
PRUNE2, ASPG, RBM33, CLN8, RGR, SPRR2B, AHSG, SIM2, CDCP1, RALGPS2, ATP2C2, AXDND1, MAGEB2, CCL15, APOBEC1, SPINK5, KCNA3, SH2D4A, CT47A1, CTNNA3, B3GALT1, TAS2R50, POU3F2, HOATZ, SSX2,
CPNE6, WIPF3, TSBP1, KIR2DP1, SLC13A5, NFAM1, NMNAT2, CLCA1, IL17C, TBX15, SLC4A1, TESC, ESPL1, IGSF9B, DFFB, PRKCA, EFHC2, KRTAP1-3, ALDH3A1, KLHL14, S100A7P3, FAM25C, INAVA, CNNM1, KRT15,
TMEM202, PLCXD2, ULBP3, CATSPERG, CFAP97D1, UGT1A7, TMPRSS5, BTBD16, POU2F1, TRIM64, DIS3, TAS2R31, OSBPL11, UTP15, OPCML, CALML5, RASAL1, XYLB, TAS2R19, SCNM1, SCEL, HAPLN1, SULT1C2, CEACAM5, H3C14,
FUT2, CFAP263, FOXR1, LCE3C, NAP1L1, TNFRSF19, KRTAP4-6, ELF5, MMP28, ASCL3, HGS, NEK2, HOXB9, RAB27B, TANGO2, H3C13, PLA2G4F, SPACA1, ROPN1B, OR5T2, KLK8, CCDC185, PCDH15, MMEL1, TUFT1,
CST6, CXCL10, TEX101, ERBB2, CDH16, OR10T2, UBN2, S100A7, GPR87, S100A7A, OR11A1, SRSF6, TSPEAR, FXYD4, ERLN, MAGEA8, CDS1, SF3A1, KIR2DS1, ZNF488, ANTXR1, GAB4, LEMD1, DLX2, KCNMA1,
CXCL5, ACRV1, SPRR2F, TRIM49D1, MTNR1B, SSX3, HOXA2, CNPY3, ADAM7, HS3ST5, APOL6, CA14, RNF39, NTSR2, RALA, PTH, GH2, ICMT, FUNDC2, KRTAP4-12, CCN6, CAPZA2, TRIM49D2, ANP32CP, COX11,
MRGPRD, GAD1, MLPH, CARD14, WIF1, MUC1, ABCC3, ANXA8, ACTRT1, ATP1B1, TAPBP, KIR2DS2, ANXA2P2, ASB12, ELAVL4, HMGA1, ADCY8, PAQR6, IFI27L2, UNC5D, H2AC8, RIT2, SSMEM1, VAT1L, NMRK2,
HKDC1, ZC3H7B, UCN3, ASCL1, TMEM38A, EMILIN3, KIR2DL3, ESF1, CCDC54, MUC3B, IFNA8, F5, TAS2R30, TMEM33, TRPA1, SSX6P, IFNA17, TRAF3, NOS1, SRARP, STARD6, TRIM29, PIK3C2G, FBXW10B, KLHL28,
MSL3, MUC4, KYNU, CT47A7, ERN2, TPM3, ARFIP1, KRTAP1-4, EPB42, SPRR2G, IFNA7, SCD, LCE3A, TMEM151A, SLC47A1, PRR13, CDSN, MAP6D1, SOS1, CGB7, CSF2, CYP11B2, ANO7, MRTFB, SLC7A11,
ALOX15, STYK1, LDHAL6A, CT47C1, HMGCS2, TFF1, OR10A2

Study: PMC9643577
